organophosphate metabolic process
Homo sapiens, miEAA, miRPathDB GO Biological process mature

microRNAs (20):
- hsa-miR-34a-3p
- hsa-miR-18a-3p
- hsa-miR-4800-3p
- hsa-miR-19a-3p
- hsa-let-7b-5p
- hsa-miR-19b-3p
- hsa-miR-101-3p
- hsa-miR-203a-3p
- hsa-miR-199a-3p
- hsa-miR-206
- hsa-miR-5681b
- hsa-miR-125b-5p
- hsa-miR-143-3p
- hsa-miR-34a-5p
- hsa-miR-331-3p
- hsa-miR-3177-3p
- hsa-miR-199a-5p
- hsa-miR-125a-5p
- hsa-miR-22-3p
- hsa-miR-638
